Organism: Homo sapiens
Source: miEAA, miRPathDB GO Molecular function mature

microRNAs (10):
hsa-miR-22-3p hsa-miR-654-3p hsa-miR-184 hsa-miR-6824-5p hsa-miR-185-5p hsa-miR-31-3p hsa-miR-4424 hsa-miR-99a-5p hsa-miR-4682 hsa-miR-192-5p

microRNA set: endonuclease activity
